Organism: Caenorhabditis elegans
Source: Alliance of Genome Resources disease annotations
Evidence codes: IEA electronic annotation

Associated genes (1):
- lin-45 (Raf homolog serine/threonine-protein kinase): implicated via orthology, IEA based on BRAF (Hsa)

Disease: Noonan syndrome 7
A Noonan syndrome that has material basis in heterozygous mutation in the BRAF gene.
Identifier: DOID:0060585
Synonyms: NS7
Parent terms: is a autosomal dominant disease; is a Noonan syndrome
